ABplppaap
Caenorhabditis elegans, Alliance of Genome Resources curated wild-type expression

embryonic cell

Identifier: WBbt:0006058
Parent terms: is a embryonic cell

Genes expressed here (5):
- hlh-2 (Helix-loop-helix protein hlh-2): (Nematoda Life Stage, immunohistochemistry) PMID:9187144
- cnd-1 (Neurogenic differentiation factor 1): (Nematoda Life Stage, in situ reporter) PMID:10976055
- elt-6 (Transcription factor elt-6): (Nematoda Life Stage, in situ reporter) PMID:11532911
- egl-18 (Putative transcription factor egl-18): (Nematoda Life Stage, in situ reporter) PMID:11532911
- ten-1 (EGF-like domain-containing protein;Teneurin-1;Tox-GHH domain-containing protein): (Nematoda Life Stage, in situ reporter) PMID:15936327
